# negative regulation of integrin-mediated signaling pathway

Organism: Xenopus laevis
Source: Gene Ontology annotations
Aspect: biological process
Evidence codes: IEA electronic annotation; ISS sequence or structural similarity

Any process that stops, prevents or reduces the frequency, rate or extent of integrin-mediated signaling pathway.

Genes annotated directly (2):
- phactr4.L (phosphatase and actin regulator 4 L homeolog): acts upstream of or within, ISS; IEA
- phactr4.S (phosphatase and actin regulator 4 S homeolog): acts upstream of or within, ISS; IEA

Identifier: GO:2001045
Synonyms: negative regulation of integrin-mediated signalling pathway
Parent terms: is a negative regulation of signal transduction; is a regulation of integrin-mediated signaling pathway
Regulates: negatively regulates integrin-mediated signaling pathway
